Organism: Canis lupus familiaris
Source: Gene Ontology annotations
Aspect: molecular function
Evidence codes: IBA biological aspect of ancestor; IEA electronic annotation

Genes annotated directly (4):
- LIMA1 (LIM domain and actin binding 1): enables, IEA
- MAP2: enables, IBA
- MAP4: enables, IBA
- MAP7D2 (MAP7 domain containing 2): enables, IEA

GO term: microtubule stabilizing activity
A protein-containing complex stabilizing activity that prevents dissociation of microtubules.
Identifier: GO:0140778
Parent terms: is a protein-containing complex stabilizing activity
